# Senp3

Organism: Mus musculus
Source: miEAA, miRTarBase mature

microRNAs (3):
- mmu-miR-344d-3p
- mmu-miR-344e-3p
- mmu-miR-410-3p
